Organism: Mus musculus
Source: miEAA, GO Annotations indirect mature

microRNAs (14):
mmu-miR-15a-5p mmu-miR-183-5p mmu-miR-297a-5p mmu-miR-29a-3p mmu-miR-3059-5p mmu-miR-344d-3p mmu-miR-344e-3p mmu-miR-3470a mmu-miR-3473d mmu-miR-410-3p mmu-miR-484 mmu-miR-532-3p mmu-miR-674-5p mmu-miR-758-3p

microRNA set: autocrine signaling (GO:0035425)
